Transcription factor: Gata4 (GATA binding protein 4) (part 1 of 5)
Species: Mus musculus
Database: UniBind robust binding sites
Method: ChIP-seq peaks with a well-placed motif match, within 1000 bases of a transcription start site; from most of the collection's experiments

Genes with a site, most supported first (12768):
Aox1, Pam, Gm37470, Soat1, Aldh9a1, Atf6, ENSMUSG00000053925, Ahctf1, ENSMUSG00000073486, Lbr, Calhm5, Unc5b, Sgpl1, Hnrnph3, Pbld2, Ank3, Gpx4, Tcf3, Zbtb7a, Tmpo, Cs, Xbp1, ENSMUSG00000049427, Gjc2, Pemt,
Hic1, Utp6, Atad5, Sp2, Top2a, Gm12348, Snord104, Gm22711, ENSMUSG00000105884, Axin2, ENSMUSG00000099630, ENSMUSG00000043993, 5430401H09Rik, Polr1f, Dhrs7, Isca2, Inf2, ENSMUSG00000113830, H2bc6, ENSMUSG00000080741, Nqo2, Edn1, Gm17039, Gm28044, Zfp953,
Poc5, Mast4, Depdc1b, ENSMUSG00000090358, Pelo, Oxsm, Gm47794, Mrpl52, Lrp10, ENSMUSG00000115767, Hmbox1, Ints9, Rnf19a, Zfp707, Atf1, Mrtfb, Gm26569, Itgb5, Cpox, Epha3, Mir99ahg, Chd1, Zfp54, Zfp946, Tedc2,
Gm26885, Crem, Zfp521, Fech, Tcf4, Snx32, Mrpl16, Cuedc2, Ablim1, Fhip2a, B230217O12Rik, AA645442, Gorasp2, Gm26558, Ift70b, Tfpi, Alkbh3, Elf5, Hypk, Serinc4, Sord, Cops2, Galk2, Dstn, A930019D19Rik,
Gm14221, ENSMUSG00000087684, Ripor3, Gm14236, Mynn, Mbnl1, Schip1, Fhdc1, Gm42941, Fnbp1l, Alg2, Sec61b, Nfyc, Macf1, Stk40, Arid1a, Rsrp1, Hnrnpr, Gm16287, Fbxo42, Smarcd3, Prkag2, Ankrd17, Mrps18c, Helq,
Gm43511, Rasal1, Gm15749, Asl, Lrwd1, Alkbh4, Gt(ROSA)26Sor, Gm43912, Pvr, ENSMUSG00000090075, Hnrnpl, Gm44702, Zfp27, Mir7668, Cox7a1, Pdcd2l, Polg, ENSMUSG00000108599, Sema4b, Gm45206, Arhgef17, Polr3e, Fadd, Mcph1, Ckap2,
Sorbs2, Ccdc110, Zfp869, Lsm4, Gm27048, Mylk3, Cyb5b, Mon1b, Zfp426, Zfp846, Usp2, Ift46, Zfp949, U2surp, Gm28424, Nicn1, Ccrl2, Tcaim, Ikbkg, Sulf1, ENSMUSG00000077939, Gm28055, Gls, 4930444A19Rik, Bzw1,
Als2, Plekhm3, Dnajb2, Cab39, Ppip5k2, Gm37779, Clasp1, ENSMUSG00000101386, Tnni1, Mrps14, Slc19a2, Nme7, Blzf1, Ndufs2, Ppox, Psen2, Parp1, Sde2, Flvcr1, Atf3, ENSMUSG00000097416, Akap12, Ginm1, Ppil4, Phactr2,
Epb41l2, Trmt11, Asf1a, ENSMUSG00000112592, Ctnna3, Cabin1, Polr2e, Dazap1, Rexo1, 1700028I16Rik, Nedd1, Gm48851, Ddit3, ENSMUSG00000092384, LOC139637967, Rps26, Rab5b, Selenom, Gm11032, Snora9, Snhg15, Phykpl, Zfp867, Aldh3a2, Mapk7,
Akap10, Snord118, Gabarap, Gm21988, Rnasek, Ncbp3, Crlf3, ENSMUSG00000064856, Ppm1d, Ints2, Zfp652, Zfp652os, Scrn2, Ormdl3, Rdm1, ENSMUSG00000065767, Dhx8, 4930417O22Rik, Cbx2, Gaa, Cenpo, Ptrhd1, Gm48607, Sos2, ENSMUSG00000114005,
Actr10, Jkamp, L3hypdh, Sptb, Npc2, ENSMUSG00000053499, Gm48871, H2bc12, H2ac12, ENSMUSG00000104608, Slc17a4, Rreb1, Ssr1, Gcnt2, ENSMUSG00000114662, Tmem170b, Gm36346, Gm37238, Uqcrb, Ramacl, Zfp595, 9330111N05Rik, Gm4211, Mef2c, Cox7c,
Tmem167, Xrcc4, Serinc5, Ankra2, Utp15, Gm47158, Nudt13, Dusp29, Zcchc24, Lrtm1, Dcp1a, Psmc6, Samd4, Zfp219, Mmp14, Dcaf11, ENSMUSG00000053588, Emc9, Rnf31, Psme2, Irf9, Sacs, Bnip3l, Ccar2, Sorbs3,
Nudt18, Esd, Tsc22d1, Wbp4, Elf1, Mir17hg, Rpl37, Ttc33, ENSMUSG00000087532, Derl1, Trib1, Ago2, ENSMUSG00000100880, Zc3h3, Eif3d, Eif3l, Ndufa6, Pacsin2, Parvb, ENSMUSG00000092978, Adcy6, Ddx23, Bcdin3d, ENSMUSG00000090500, Map3k12,
Marf1, Myh11, Smpd4, Abcf3, Gm15760, Magef1, Rtp4, AU015336, Hes1, Ccdc191, Qtrt2, Gtpbp8, Eva1c, Hmgn1, Sft2d1, 4930506C21Rik, Gm49987, Zfp52, Rcan2, Tbc1d5, Rab5a, Mpnd, Ticam1, Plin3, Slc25a23,
Myl12a, Rmdn2, Atl2, Zfp36l2, Fbxo11, Mtpap, Gata6, Gm15328, Nr3c1, ENSMUSG00000093158, Gm49975, Gramd2b, Gm37774, Acaa2, ENSMUSG00000088689, Gm23119, Gm45871, Syt12, Zdhhc24, Slc3a2, Eef1g, Incenp, ENSMUSG00000118100, Zfp91, Lpxn,
Gm44505, Gna14, Tjp2, Smarca2, Cd274, Cstf2t, Sgms1, Pcgf5, Cep55, ENSMUSG00000069554, Fra10ac1, ENSMUSG00000114796, Got1, Fbxw4, Pprc1, Stn1, Xpnpep1, Pdzd8, Celf2, Taf3, Gm32316, ENSMUSG00000090157, Pdcl, Ppp6c, Acvr2a,
Pkp4, Stk39, Itprid2, Dnajc10, Nup35, Gm13684, Ube2l6, Mir1955, Api5, Tyro3, Serf2, Tmx4, ENSMUSG00000085640, Cstdc2, Entpd6, Psmf1, Pigu, Rbm39, Aar2, ENSMUSG00000074629, Manbal, Arfgap1, Rtel1, Gm10728, ENSMUSG00000103513,
4931440P22Rik, Kirrel1, Mef2d, Rab13, Pogz, H4c14, Gm38227, Phgdh, Gm42938, Atp1a1, Dennd2c, Slc16a1, ENSMUSG00000074344, ENSMUSG00000089664, Hadh, Slc39a8, Gm43573, Adgrl2, Dnajb4, Zzz3, Lyn, Gem, Runx1t1, Pip4p2, ENSMUSG00000094959,
ENSMUSG00000095871, Mir5123, Il11ra1, Tdrd7, Jun, Itgb3bp, Pde4b, Ttc39a, Ttc39aos1, ENSMUSG00000095676, Psmb2, Sfpq, Phactr4, Atp5if1, Wdtc1, Smim1, Abcb4, Crot, ENSMUSG00000099209, Gm37153, Hycc1, Xrcc2, Gm17977, Septin11, Gm43173,
Lrrc8d, Gm35315, Fbxo21, ENSMUSG00000088085, Kmt5a, Snrnp35, Mrps17, Sbds, Tyw1, Por, Tmem120a, Pop7, 9130604C24Rik, Zfp655, N4bp2l2, Asb4, Wnt2, Cped1, Akr1b1, Cald1, Fmc1, Rny1, Fkbp14, Nt5c3, Ppm1k,
Kdm3a, St3gal5, ENSMUSG00000108371, Vamp8, Gcfc2, 1600020E01Rik, ENSMUSG00000108010, Klf15, Gm15737, Mitf, Tmcc1, Rad52, ENSMUSG00000097831, Ndufa9, Tigar, Gabarapl1, ENSMUSG00000097675, Art4, Zfp628, Zfp524, Fiz1, Gm44973, Zbtb45, Gm44698, Zfp112,
Pinlyp, Xrcc1, Arhgef1, Map3k10, Sirt2, Nfkbib, Akt1s1, Tbc1d17, Mir707, Rcn3, Gm45669, Nucb1, Plekha4, Ppp1r15a, Grin2d, Spty2d1, Gm32031, Gm27252, Nr2f2, Chaserr, Vps33b, Ddias, Prcp, Pgm2l1, Gm34821,
Folr1, Trim68, Tead1, Rras2, Arl6ip1, Gm44652, Lcmt1, Ypel3, ENSMUSG00000055323, Tlcd3b, Mylpf, Tbc1d10b, Srcap, 1700008J07Rik, Armc5, Zfp696, Mir3103, Gm16201, Cd81, Smim19, Slc20a2, ENSMUSG00000097042, Gm45555, ENSMUSG00000109869, Tlr3,
Gm45542, Stox2, Pik3r2, ENSMUSG00000100691, Ap1m1, Med26, Lyl1, Pdp2, Pla2g15, Ddx19a, Gse1, Zfpm1, Galnt2, Cog2, Arv1, Ttc13, Sesn3, Atg4d, Zfp809, Stt3a, Gm26787, Hmbs, Cryab, Hmg20a, Peak1,
Adpgk, Uaca, Mlip, Elovl5, Cdc50a, 4930429F24Rik, Filip1, Cep70, Gm38327, Stag1, Rbm15b, Cish, Uba7, Ip6k1, 4930535L15Rik, Dag1, Ppp1r3f, Mid1ip1, Ddx3x, Upf3b, Hprt1, Tab3, Asb12, Zc4h2, Eda2r,
Terf1, Smap1, Neurl3, Slc9a4, Gm35801, ENSMUSG00000103030, Cflar, Wdr12, Idh1, ENSMUSG00000094655, Dnpep, Cops8, Macir, Gm53038, Gin1, Gm28466, Epb41l5, Mcm6, Gm26616, ENSMUSG00000097113, Dnm3os, Degs1, Spata17, Gpatch2, Vash2,
Nenf, Gm37432, Esr1, Pcmt1, Gm40604, Nhsl1, Gm48483, Gm9767, Tmem200a, Gm16364, Gtf3c6, ENSMUSG00000065870, Snord3a, Cdk19, Zbtb24, Hsf2, 4930467K11Rik, Gcc2, Pla2g12b, Tfam, Zwint, Fam174c, ENSMUSG00000089228, Appl2, Arl1,
Gm4925, Ndufa12, Cradd, Gm47009, Lemd3, Wif1, Ctdsp2, Dctn2, Baz2a, Rbms2, Stat2, Rpl41, Ccdc117, 4933406G16Rik, Zrsr1, Rps27a, Clhc1, Gm12094, Sptbn1, Snrnp25, Vdac1, Gm11188, Leap2, Mir7671, ENSMUSG00000072902,
Rasd1, Natd1, Specc1, Gm12306, Senp3, Tnfsf13os, Slc16a13, Pafah1b1, Tlcd2, Crk, Myo18a, Nek8, Tlcd1, Wsb1, Zfp207, Psmd11, Chct1, Tbx2, 2610027K06Rik, Brip1os, Ypel2, Dynll2, Srsf1, Gm11508, Hlf,
Ankrd40, Slc35b1, Gm29477, Mrpl10, Lrrc46, Gna13, Prkar1a, Kcnj2, ENSMUSG00000087259, Tmem94, Sgsh, Slc26a11, Rhob, Ttc32, Colec11, Gm9368, ENSMUSG00000105488, Bzw2, Etv1, Arl4a, Gm15901, Hectd1, Arhgap5, ENSMUSG00000064489, ENSMUSG00000064663,
Fkbp3, Klhdc1, Dact1, Daam1, Zbtb25, Fntb, Gm47218, Tmem229b, 9430078K24Rik, Cox16, S2bpcox16, Synj2bp, Gm17191, ENSMUSG00000091947, Ahsa1, Vipas39, ENSMUSG00000106561, Flrt2, Gm47650, ENSMUSG00000113722, Ccdc85c, Cyp46a1, Brf1, 9230104M06Rik, Net1,
Akr1e1, ENSMUSG00000094772, Gtpbp4, Gm18856, H2bc15, Gm11292, ENSMUSG00000113440, Foxc1, Eci2, Gm5082, Cap2, ENSMUSG00000114752, Ddx41, ENSMUSG00000114633, Gm47269, Cdc14b, 1810034E14Rik, ENSMUSG00000110393, Zfp369, Zfyve16, Cmya5, Mccc2, Kdg4, Kif2a, Plk2,
Il6st, Gm10734, Pdhb, Usp54, ENSMUSG00000099966, Ap3m1, Adk, Kat6b, Vdac2, Gm32307, Slmap, Ncoa4, 3425401B19Rik, Gm28651, Bmpr1a, ENSMUSG00000115100, Gm49302, Hnrnpc, Chd8, Gm43766, Acin1, Carmil3, Cdadc1, Fdft1, Ebf2,
Lpar6, Klf12, Obi1, Dab2, Tars1, Zfr, Laptm4b, Ncald, 2310043O21Rik, Oxr1, Trps1, Mir1907, Cyrib, Asap1, Gm17140, ENSMUSG00000099958, Ptp4a3, Naprt, Smpd5, Rbfox2, Fam227a, ENSMUSG00000105167, Tef, Gm49502, Tspo,
Trmu, Gm49548, Dennd6b, C230037L18Rik, Tmbim6, Gm25897, Lima1, Zc3h7a, Parn, Mir484, ENSMUSG00000116324, Fgd4, Lztr1, Etv5, Masp1, Gm45338, Ccdc50, Atp13a3, Dynlt2b, Slc51a, ENSMUSG00000084602, Popdc2, Phldb2, Cd47, Cblb,
Gm49226, Gm49722, Vps26c, Gm41505, Sh3bgr, ENSMUSG00000117324, B230307C23Rik, ENSMUSG00000097874, Synj2, Serac1, Gtf2h5, Gm5165, Gm50433, Elob, Amdhd2, Mlst8, ENSMUSG00000117577, Decr2, Rpl10a, Gm49889, Gm50226, U2af1, Cyp4f41-ps, Zfp472, 1110038B12Rik,
Gm25744, Tubb5, Nrm, Mir6976, Mea1, Klhdc3, Yju2, Gm16712, Myl12b, Ypel5, Rasgrp3, Heatr5b, Hnrnpll, Galm, Slc8a1, Thada, Mcfd2, ENSMUSG00000117361, Ino80c, Map3k2, Fgf1, Dmxl1, Me2, 4930445N18Rik, Tmx3,
Tesmin, Gm37376, Cdc42ep2, Syvn1, Sac3d1, Tmem138, Cyb561a3, Gnaq, Gm50300, Pabir1, Gm34432, Mlana, Papss2, Pank1, Ankrd1, Myof, Cutc, Cox15, Scd4, Gbf1, Slc68a1, Cyp17a1, Borcs7, Add3, Pdcd4,
Tcf7l2, Upf2, ENSMUSG00000103570, Nebl, 4921504E06Rik, Spopl, Ehmt1, Egfl7, Ak1, Fpgs, Zeb2, Zeb2os, Sp5, ENSMUSG00000086813, Ttn, Dusp19, Mybpc3, Lrp4, Apip, Pdhx, Cstf3, Slc12a6, ENSMUSG00000096764, Emc7, Gm36979,
Pak6, Snap23, Frmd5, Gm14011, Polr1b, Itpa, Kat14, Pet117, Cfap61, 3300002I08Rik, Trib3, Mir695, Mafb, Pkig, Gm11455, Zmynd8, Gm14267, Pfdn4, Gm16796, Gnas, Zc2hc1a, Armc1, Gm29137, Mecom, ENSMUSG00000085702,
Actl6a, Dnajc19, Larp1b, Mgarp, Gm37170, Gmps, B3galnt1, Gm37685, Sh3d19, Mir1905, Gm15417, Rps27, Pip5k1a, Gabpb2, Gm16740, Cdc42se1, Mllt11, Prune1, Mindy1, Setdb1, Ecm1, Polr3gl, Nras, Gstm2, Cyb561d1,
Lrrc39, Sass6, Trmt13, Palmd, 4930455H04Rik, A730020M07Rik, Gm42514, Enpep, Egf, Mttp, Clca3a1, Syde2, Virma, Tmem64, Ripk2, Parail, Ccnc, Casp8ap2, Pm20d2, Msantd3, Tmem245, Ugcg, Susd1, Rraga, Mllt3,
Gm12631, Tek, Coa7, Txndc12, Tal1, Slc6a9, Ndufs5, Zscan20, Trim63, Paqr7, Il22ra1, Otud3, Capzb, Crocc, Casp9, Nppb, Pik3cd, H6pd, AW011738, Rsbn1l, Rint1, Gm26608, Insig1, Cenpa, Cc2d2a,
Klf3, Rfc1, Fryl, Lnx1, Art3, Vamp9, Cops4, ENSMUSG00000087786, Gbp11, ENSMUSG00000106554, Dr1, Gm42489, ENSMUSG00000090728, Pebp1, Med13l, Gm42930, Sh2b3, Fam216a, Gpn3, Gm38102, Psmd9, Kctd7, Rabgef1, Tmem248, Gm6598,
Pdgfa, Gpr146, Gm43195, Gm15997, Gm20619, Ppp1r3a, Capza2, St7, Lmod2, Atp6v1f, Lncpint, Chchd3, Casp2, Zfp783, Snx10, ENSMUSG00000086946, Znrf2, Abcg2, Serbp1, Krcc1, Mir8112, Immt, Gm44771, Gm17034, ENSMUSG00000079511,
Ccdc142, Tex261, Timcc, Pcbp1, Ruvbl1, Mir7660, Dcp1b, C3ar1, Gapdh, Parp11, Aebp2, ENSMUSG00000086863, ENSMUSG00000085658, Rassf8, Cnot3, Cdc42ep5, Tnni3, Ap2s1, Bckdha, Ltbp4, Akt2, Zfp607b, Fbl, ENSMUSG00000108926, Uri1,
2610021A01Rik, Zfp975, Med25, Mfge8, Gm44951, Ttll13, Gm15880, ENSMUSG00000109341, Gm45222, Gm45188, Dgat2, ENSMUSG00000073985, Anapc15, Dennd2b, Irag1, Gm45017, Plekha7, Rbbp6, Kdm8, Sh2b1, Eif3c, Gm25579, Aldoa, Cdipt, Zfp553,
Gm21974, Vkorc1, Bag3, Fgfr2, Ctbp2, Uros, Bccip, Mki67, Sirt3, Psmd13, R74862, Cers4, Ing1, Coprs, Tacc1, Gm45267, Ubxn8, Gm26978, ENSMUSG00000054247, Ppp1r3b, Gm45469, Gm16793, Gm38414, ENSMUSG00000092685, Slc25a4,
Spata4, ENSMUSG00000089708, Fbxo8, Cep44, Hmgb2, Arrdc2, Abhd8, Mvb12a, Arhgap10, ENSMUSG00000097882, Elmod2, Mri1, N4bp1, ENSMUSG00000098434, Got2, Cmtm3, Cbfb, Glg1, Zfp1, Gan, Zdhhc7, A130014A01Rik, 1700016A09Rik, Spg7, Msantd4,
Epor, E130101E03Rik, Siae, Spa17, ENSMUSG00000111511, Gm48814, ENSMUSG00000111726, Tbcel, C2cd2l, Hyou1, ENSMUSG00000111088, Sin3a, Neil1, Commd4, Neo1, Rab11a, Zfp609, Csnk1g1, Ppib, Rab8b, Gm47233, Gm27255, Nedd4, Atosa, Mto1,
Gm17324, Gm47430, ENSMUSG00000111874, Pccb, Tex264, Gm17040, Ifrd2, Gm16343, Traip, Inka1, ENSMUSG00000088955, Ip6k2, Lrrfip2, Cmc1, Gm17399, Gm45897, 5830454E08Rik, Gm26797, Gm47159, Clcn5, Flicr, Prickle3, Gm14703, Jade3, Rpl39,
6030498E09Rik, Mamld1, Fam3a, Spin4, Foxo4, Nono, Rps4x, 2810403D21Rik, Acsl4, Phf8, Ribc1, Smc1a, Tspyl2, Smpx, Mid1, Eya1, Ptp4a1, Tmem131, ENSMUSG00000053640, Tex30, Nab1, Mstn, Coq10b, Rftn2, ENSMUSG00000097649,
Aox3, Ndufb3, Hycc2, Klf7, ENSMUSG00000093956, Gm29358, Farsb, Gm38010, Ilkap, Hdlbp, Septin2, Sept2, Dtymk, Dbi, 3110009E18Rik, Zranb3, R3hdm1, Gm28857, Rassf5, ENSMUSG00000099959, Btg2, Arl8a, Lad1, Camsap2, Nek7,
Gm38189, Gm29188, ENSMUSG00000100954, Gm28286, Gm5532, Cacybp, 4933417C20Rik, Prdx6, Creg1, ENSMUSG00000102363, Gm37856, Mir6347, Pbx1, Hsd17b7, 3110045C21Rik, Cfap126, Tomm40l, Spta1, Kif26b, Tmem63a, Aida, Brox, 2010103J01Rik, Ints7, Dtl,
Gm16897, Gm37334, Syne1, ENSMUSG00000096553, Samd5, Gm48843, Bclaf1, ENSMUSG00000069713, Enpp3, L3mbtl3, Nkain2, Dse, Tube1, Fam229b, Slc16a10, Amd1, Ostm1, Pdss2, Cd24a, ENSMUSG00000112376, Mcm9, ENSMUSG00000112175, Lims1, Gm47594, Ppa1,
Hk1, 1110002J07Rik, Gm26576, Gm31763, Arid5b, Rab36, Mcm3ap, Ybey, Tspear, Bsg, Tmem259, Midn, Gamt, Oaz1, BC025920, Aldh1l2, Gm37908, Rtcb, Fbxo7, ENSMUSG00000097692, ENSMUSG00000054027, Gnptab, Anks1b, Lta4h, Gm48884,
LOC118567817, Acss3, 4933440J02Rik, Glipr1, Lrrc10, Srgap1, Gm36208, Mirlet7i, ENSMUSG00000112237, Cdk4, Esyt1, Tcn2, Mtfp1, Gm11976, Gm16140, Meis1, Vrk2, ENSMUSG00000068314, ENSMUSG00000080749, Ublcp1, ENSMUSG00000092889, ENSMUSG00000085853, Trim7, Gm16170, Hnrnph1,
Hnrnpab, ENSMUSG00000093006, Uqcrq, Acsl6, Rapgef6, Hint1, Zfp39, ENSMUSG00000086063, 2310033P09Rik, ENSMUSG00000072898, Gm12714, Drg2, Tvp23b, Adprm, Sco1, Gas7, Efnb3, Gm12319, Vps53, Nxn, Abhd15, Pigs, Nlk, Adap2, Slfn9,
Ddx52, Bcas3os1, Tubd1, Rps6kb1, Ska2, Prr11, ENSMUSG00000098943, ENSMUSG00000105025, Mir378b, C030037D09Rik, ENSMUSG00000085798, Mmd, ENSMUSG00000085578, 4833417C18Rik, Rpl19, Rab5c, Plekhh3, ENSMUSG00000065820, Mpp2, Grn, Plekhm1, Cyb561, Arsg, Slc16a6, Erln,
Septin9, Cyth1, Rptor, Oxld1, Ccdc137, Alyref, Anapc11, Cenpx, Lrrc45, Asxl2, 1110002L01Rik, 5033421B08Rik, Gm36495, Hdac9, ENSMUSG00000113792, Arl4aos, Lsmem1, Gm17056, Gm7008, Mir1938, Ifrd1, Immp2l, Lrrn3, Scfd1, Gm22973,
Mia2, Gm3086, ENSMUSG00000113278, 1700083H02Rik, Hif1a, Sgpp1, Max, Rdh11, Actn1, Gm47766, Gm30025, ENSMUSG00000086689, Galc, Gm47439, Spata7, Efcab11, Tdp1, Gm48296, Gm10433, ENSMUSG00000088789, Mir3069, Tecpr2, Cinp, 5033406O09Rik, Akt1,
ENSMUSG00000097476, Sp4, Akr1c14, Klf6, Edaradd, Ggps1, Arid4b, Yae1d1, Gm48778, H2ac13, ENSMUSG00000105014, C230035I16Rik, H4c6, H2bc8, H2ac8, H4c3, Gm47157, ENSMUSG00000100760, ENSMUSG00000100022, ENSMUSG00000114800, ENSMUSG00000098481, Gm48192, Pak1ip1, A730081D07Rik, Nedd9,
ENSMUSG00000100071, ENSMUSG00000112983, Tpmt, Kdm1b, Simc1, Smad5, ENSMUSG00000098614, ENSMUSG00000098328, ENSMUSG00000098732, Hnrnpa0, Tut7, ENSMUSG00000114354, Ctla2a, Gm49391, ENSMUSG00000076246, Zfp935, Gm47585, Gm47836, ENSMUSG00000112964, Ell2, ENSMUSG00000114125, Arrdc3, Atg10, Arsb, Gm47210,
F2rl1, Gcnt4, Cwc27, Srek1ip1, Dimt1, Smim15, Rab3c, Gm15322, ENSMUSG00000114656, Gpx8, Arl15, Isl1, Gm18945, Pxk, Fhit, Gm48603, A430057M04Rik, Ppif, Ldb3, Gm49024, Gpr15lg, Tspan14, Cnih1, Cgrrf1, ENSMUSG00000061510,
Rnase10, ENSMUSG00000114985, Traj42, Traj41, Traj24, Dad1, Abhd4, Gm3945, Slc7a7, Prmt5, 1700123O20Rik, Cab39l, Setdb2, Fbxo16, Slc39a14, Itm2b, Lrch1, Gm4278, Kbtbd7, Kbtbd6, 9330188P03Rik, Gpc6, Dzip1, Dnajc3, ENSMUSG00000115490,
Lifr, Nup155, Rai14, 4930556M19Rik, Drosha, 6030458C11Rik, Gm49091, Gm15941, Ubr5, Gm49312, Gm8705, Gm49077, Baalc, Tg, ENSMUSG00000116120, Commd5, Rpl8, Rac2, Card10, Pla2g6, Sun2, Rpl3, Rangap1, Gm17597, Pheta2,
n-R5s41, Rtl6, Creld2, Alg12, Chkb, ENSMUSG00000079242, Gm44502, Abcd2, Gm49445, Hdac7, Prkag1, 4930578M01Rik, Prpf40b, Gm49494, Letmd1, ENSMUSG00000097827, Sp1, Pcbp2, Cbx5, Hnrnpa1, Nfe2, Glis2, Gm49960, Ube2v2, Snap29,
Pi4ka, AA914427, Tango2, Klhl6, Ephb3, Tmem41a, ENSMUSG00000116570, Acap2, Snx4, Kalrn, Polq, Fstl1, Nfkbiz, Tfg, Filip1l, Arl6, 4930547E14Rik, Adamts1, Gm32624, Gm49704, Mrap, Synj1, Son, Gart, Rcan1,
ENSMUSG00000116964, Runx1, ENSMUSG00000098983, Mir802, Gm37259, ENSMUSG00000023795, Gm49797, 3300005D01Rik, Ezr, Prkn, Pacrg, Airn, Gm49959, Mrpl18, Tcp1, Dll1, Prdm9, Riok2, Gm53028, Ppp2r1a, Gm49761, Zfp53, Zfp948, Zfp945, Tbc1d24,
Stub1, Mcrip2, Rab40c, Rab11fip3, Luc7l, Gm16580, Ergic1, Gm20468, Itpr3, Kctd20, ENSMUSG00000117080, Gm36199, Sik1, Cyp4f17, Zfp414, Tapbp, Gm19412, Agpat1, Ppt2, Gm20460, Prrc2a, Atat1, Ppp1r10, H2-T24, H2-M3,
Gm17080, Dazl, Fer, A930002H24Rik, Arhgap28, Gm20703, Lpin2, Dpy30, Prkd3, ENSMUSG00000117518, ENSMUSG00000117446, Gm6225, Svil, Epc1, Rmc1, 4933424G05Rik, Sap130, Hspa9, Gm50149, Gm50199, Diaph1, Ndfip1, Mcc, Dtwd2, Gm16283,
9330117O12Rik, ENSMUSG00000118141, ENSMUSG00000086607, Synpo, Sh3tc2, Fbxo38, Spink10, Nars1, Gm50126, Cxxc1, Gm10532, Ctif, A330094K24Rik, Naa12, Txnl4a, Slc66a2, Kat5, Malat1, Neat1, Tigd3, Mark2, Gm50324, Fth1, Saxo4, Osbp,
Psat1, Gm50276, Gcnt1, Gm50114, Kcnv2, Il33, Ppp1r3c, Pdlim1, Hoga1, Sfrp5, Scd2, Sec31b, Itprip, Gm30381, Gm50100, Rab11fip2, ENSMUSG00000091378, Cacul1, Nanos1, Prdx3, Frmd4a, ENSMUSG00000099246, Stam, Stamos, Arhgap21,
Gm13375, Tubb4b, Man1b1, Camsap1, Inpp5e, ENSMUSG00000099041, Fubp3, Abl1, LOC139307843, Ciz1, Cdk9, Mir2861, Mir3960, Cntrl, Ggta1, Dab2ip, Rabgap1, Zbtb26, Zbtb6, Dennd1a, Nr6a1, Gm13470, Epc2, ENSMUSG00000025201, Rbms1,
Gm13593, Ttc21b, Bbs5, Rapgef4, Sp3os, Chrna1os, Hoxd8, Nfe2l2, E030042O20Rik, Ift70a1, Osbpl6, Arhgap1, Zfp408, Gm10801, Cat, Hipk3, Rcn1, BB218582, Actc1dt, ENSMUSG00000099470, Rad51, Rpap1, Sptbn5, Tmem87a, Ganc,
Golm2, Gm14019, Shf, Fgf7, Acoxl, Dnaaf9, Gm14281, Rassf2, Mkks, Slx4ip, Gm56450, Btbd3, Xrn2, Gins1, Nanp, Tpx2, Mmp24os1, Cnbd2, Scand1, Ralgapb, Mybl2, Ctsa, Neurl2, Znfx1, Zfas1,
Gm25878, ENSMUSG00000098430, Zbtb46, Tpd52l2, Fndc3b, ENSMUSG00000106584, ENSMUSG00000105297, Noct, Foxo1, Supt20, Wwtr1, Gm37589, Gm37488, Tiparp, Nmd3, Rapgef2, Etfdh, 4930579G24Rik, Map9, Lmna, Arhgef2, Muc1, Pbxip1, Adar, Chtop,
Lysmd1, Scnm1, Anxa9, Arnt, Golph3l, Gm42671, Aph1a, ENSMUSG00000095701, Hmgcs2, Wars2, Igsf3, Nr1h5, Lrif1, Eps8l3, Ampd2, Extl2, Slc30a7, Arln, 4933405D12Rik, Gm43287, Ostc, Gm43725, Kyat3, Lmo4, Ddah1,
Rpf1, Prkacb, ENSMUSG00000106515, Gm11827, Nbn, Fbxl4, Rngtt, Zfp292, Spink4, Fam219a, Dnai1, ENSMUSG00000085351, Clta, Zbtb5, 1700055D18Rik, Frmpd1os, ENSMUSG00000085876, Stx17, Baat, Smc2, Smc2os, Pakap, Gm12529, ENSMUSG00000081755, Trim32,
Gm5860, Gm11264, Plin2, Rps6, ENSMUSG00000098669, Cyp2j9, Gpx7, Btf3l4, Cdkn2c, Cyp4x1, Cyp4x1os, Mob3c, ENSMUSG00000028698, ENSMUSG00000082592, Ptch2, Plk3, Hivep3, Ctps1, Akirin1, Mycbp, ENSMUSG00000054304, Thrap3, Rbbp4, Zbtb8os, Khdrbs1,
Epb41, ENSMUSG00000077323, Gm28872, Snora16a, Snhg12, ENSMUSG00000105911, Gm12999, Rpa2, Ppp1r8, Pigv, Pafah2, Rcan3, Srsf10, Gm23834, ENSMUSG00000101493, Cela3b, Usp48, Pink1, ENSMUSG00000098364, Tmco4, Arhgef10l, 4930455G09Rik, Vps13d, Ubiad1, ENSMUSG00000085787,
Acot7, Elapor2, Gm15734, Sema3a, Cd36, Srpk2, Tomm7, Agap3, Il6, Tyms, Khk, Gm43660, Ppp1cb, Sh3tc1, Tbc1d14, Bloc1s4, Gm43701, 8030423F21Rik, Pi4k2b, Gm42481, Gm43790, Gm42737, ENSMUSG00000105865, ENSMUSG00000052154, Gm42732,
ENSMUSG00000106900, Gm19583, ENSMUSG00000106282, Sdad1, Shroom3, Ccng2, ENSMUSG00000104955, Bmp2k, Gm9484, Gm8041, Coq2, Thoc2l, Lrrc8c, E130006D01Rik, 2900026A02Rik, Git2, ENSMUSG00000094377, ENSMUSG00000096243, Hectd4, Rhof, Clip1, Kntc1, Rsrc2, Hip1r, Vps37b,
Gm42633, Scarb1, Crcp, Gm29681, Castor2, Gm15627, Gm42884, Limk1, Hip1, Cux1, Trim56, Epo, Gnb2, ENSMUSG00000090873, Mospd3, ENSMUSG00000105408, ENSMUSG00000029720, Fbxo24, Lrch4, Ppp1r35, Mepce, Zcwpw1, Zkscan5, Rpl21, Mtus2,
Hmgb1, Fry, ENSMUSG00000107387, Coxfa4, Tes, Gm15473, Arf5, ENSMUSG00000092956, Zc3hc1, ENSMUSG00000086542, Luc7l2, Zfp786, Lrrc61, E230016M11Rik, Gadd45a, Dnah6, ENSMUSG00000107440, Wbp1, Dctn1, Dysf, Snrpg, Rab7, Mgll, ENSMUSG00000097730, Ccdc174,
Gm44712, Prickle2, ENSMUSG00000097462, ENSMUSG00000045095, Gm33201, Gm44101, Gm44199, Vhl, Cacna1c, Adipor2, Wnt5b, Bcl2l13, Gm15884, Grcc10, Rnu7, Spsb2, Cdca3, Usp5, Tapbpl, Gm43636, Olr1, Dusp16, Ddx47, Atf7ip, Gm44140,
Strap, Kcnj8, Bcat1, Irag2, ENSMUSG00000085039, Gm15929, Ppp1r12c, Zfp579, Kptn, Gm45510, Ppp5c, Mypop, Mir3100, Rtn2, Zfp180, Gsk3a, B3gnt8, Exosc5, Snrpa, Actmap, ENSMUSG00000109015, Zfp36, Gm44710, Gmfg, Samd4b,
Zfp146, Gm5113, E130208F15Rik, Rbm42, Garre1, Gpatch1, Pop4, Gm28453, Zfp141, Gm5331, Ldha, Csrp3, Fancf, Tubgcp5, ENSMUSG00000108620, Tjp1, Gm44752, ENSMUSG00000109532, 1700011C11Rik, Pex11a, Wdr93, Zfp710, Gm45203, Man2a2, Wdr73,
Alpk3, Gm44996, Hikeshi, Tsku, ENSMUSG00000110195, Trim12c, Fhip1b, Mrpl17, Wee1, Sbf2, Parva, ENSMUSG00000085945, Gm45614, Gm45615, Cyp2r1, Ldaf1, ENSMUSG00000109445, Ubfd1, Ears2, Aqp8, Katnip, Gtf3c1, Cdiptos, Zfp689, B130055M24Rik,
Rusf1, ENSMUSG00000109225, Slc25a22, Cd151, Dusp8, Gm28821, ENSMUSG00000101360, LTO1, Bc1, Ccl25, Elavl1, Rab20, ENSMUSG00000096957, Ank1, Eif4ebp1, Dlc1, Clcn3, Kxd1, Isyna1, Use1, Nr2f6, Ccdc194, Pgls, Otud4, Rfx1,
Cnep1r1, Gm45640, Nudt21, Ogfod1, Mt1, Herpud1, Gm15890, ENSMUSG00000110661, Ctcf, Agrp, Gm5914, Slc7a6os, Prmt7, Smpd3, Exosc6, Cfdp1, Tmem170, Mphosph6, ENSMUSG00000074065, Slc7a5, ENSMUSG00000074052, Fanca, Pard3, Phxr4, Zfp558,
Ilf3, Tmed1, Acad8, Thyn1, Gm31013, Srpra, Foxred1, Gm48565, Gm48742, Tlcd5, Gm20444, Dpagt1, Bcl9l, Gm47964, Pafah1b2, Gm6981, Gm47175, Lingo1, Snx33, Pml, Celf6, Pkm, Kif23, Rpl4, Zwilch,
Dpp8, Tcf12, Lrrc1, Gm34829, Gm10635, Tfdp2, ENSMUSG00000056418, Ppp2r3a, Atp2c1, Poc1a, Klhdc8b, Impdh2, Dync1li1, Rbms3, Gm17396, Plcd1, Csrnp1, Ulk4, ENSMUSG00000110863, Lars2, Sacm1l, Ppp2r3d, Tfe3, 5730405O15Rik, Slc25a5,
Rbmx2, Naa10, ENSMUSG00000088278, Pola1, Amer1, Ercc6l, Chmp1b2, Tent5d, Apool, Cldn34c1, Gprasp1, Armcx5, Rbm41, A230072E10Rik, Fam120c, Tcea1, Mybl1, Tcf24, Cpa6, Gm38342, Gsta3, Gm7094, ENSMUSG00000099343, Ogfrl1, Mir6896,
Imp4, Vma22, Plekhb2, Arid5a, Vwa3b, Mrpl30, Mitd1, Txndc9, Gm5099, Gm16151, ENSMUSG00000103531, Rpl31, ENSMUSG00000091937, Fhl2, 9330175M20Rik, Gm17767, Gm28178, Gtf3c3, Satb2, Casp8, Nop58, Gm38125, Abi2, Nrp2, Fzd5,
ENSMUSG00000102140, Pikfyve, Acadl, Fn1, Apol7d, ENSMUSG00000093843, Mir1928, Cdk5r2, Fev, Speg, ENSMUSG00000099561, Fam124b, Col4a4, Col4a3, Dnajb3, Asb18, Gm38277, Scly, Asb1, Hdac4, Otos, Capn10, Thap4, Ing5, Relch,
Pign, Tsn, Dars1, Gm25549, Ctse, Slc41a1, Cdk18, Gm29629, Tmcc2, ENSMUSG00000101102, Ppp1r15b, Gm38140, Tmem183a, ENSMUSG00000096712, Tnnt2, Tmem9, Gm37799, Nr5a2, Gm4258, Cfh, Gm37777, Swt1, Trmt1l, 2810414N06Rik, Edem3,
Rgl1, Gm15479, Dhx9, Acbd6, Tor3a, ENSMUSG00000101905, ENSMUSG00000049881, Rasal2, Gm37115, Rabgap1l, Mir199a-2, Gm18407, Gm16565, Ildr2, ENSMUSG00000088246, Nuf2, Tagln2, ENSMUSG00000104351, Dusp23, Cnih4, ENSMUSG00000089429, Capn2, Gm38332, Gm37223, ENSMUSG00000097845,
ENSMUSG00000103114, Mir3962, Plekhg1, Myct1, Mtrf1l, Katna1, Stxbp5, ENSMUSG00000112146, Plagl1, ENSMUSG00000098635, Gm9535, Ifngr1, ENSMUSG00000111447, ENSMUSG00000110967, Rps12, Gm23130, Vnn1, Gm15271, Gm40617, Hint3, Trdn, Zup1, Rwdd1, Traf3ip2, Rev3l,
Ddo, Mical1, Prdm1, Prep, Gm48053, Mcu, ENSMUSG00000071280, Vsir, Tysnd1, Hk1os, Supv3l1, 4930507D05Rik, Ccar1, Herc4, ENSMUSG00000045391, Ado, Cabcoco1, Gm48022, Gm48023, Specc1l, Gucd1, Ddt, Cfap410, Trappc10, ENSMUSG00000112021,
Tpgs1, ENSMUSG00000095615, Abca7, Arhgap45, Pwwp3a, 2310011J03Rik, Adat3, Scamp4, Eef2, Glt8d2, Hcfc2, Nfyb, Eid3, Chst11, Tcp11l2, Fhl4, Tmem263, Abtb3, Gm15990, Gm19989, Hsp90b1, Ttc41, ENSMUSG00000092686, Igf1, Gm17745,
Tmcc3, Gm48867, Gm29684, Nudt4, Gm48507, Dcn, Gm25143, Gm23105, Lgr5, Ptprb, Yeats4, Gm48772, Helb, Irak3, Gm48115, Gm48435, Kics2, Usp15, ENSMUSG00000099088, Gm4129, Slc16a7, ENSMUSG00000098057, Ptges3, Atp5f1b, ENSMUSG00000111947,
Spryd4, Pla2g3, Ap1b1, Ykt6, Ppia, Ccm2, Gm24000, Tbrg4, Upp1, Ddc, ENSMUSG00000084769, ENSMUSG00000032985, Efemp1, Prorsd1, ENSMUSG00000085165, Eml6, Bod1, Fbxw11, Pttg1, Adam19, Rack1, Gm25296, Irgm1, Ifi47, Zfp62,
Sqstm1, Zfp454, Xtbd1, Ppp2ca, Tcf7, 9530068E07Rik, Rad50, Zfp672, Trim17, H2ac25, H2bc26, ENSMUSG00000106175, Trim11, 2310058D17Rik, Mrpl55, 2610507I01Rik, Flcn, ENSMUSG00000087249, Tom1l2, Trim16, Myocd, Borcs6, ENSMUSG00000072809, Vamp2, 9130213A22Rik,
Cntrob, Trappc1, Wrap53, Kctd11, Ctdnep1, Elp5, ENSMUSG00000105100, Bcl6b, Gp1ba, Spag7, Med31, 4930563E22Rik, Zzef1, Cyb5d2, Inpp5k, Ywhae, Tlcd3a, Nufip2, Rab34, Ift20, Tnfaip1, Rhot1, ENSMUSG00000109297, ENSMUSG00000081828, Unc45b,
ENSMUSG00000082726, Ggnbp2, Znhit3, Usp32, Appbp2, Appbp2os, ENSMUSG00000018378, Msi2, Akap1, Coil, Gm11496, ENSMUSG00000083268, Spag9, Mycbpap, Atp5mc1, Nfe2l1, Gm11592, B230217C12Rik, Psmd3, P3h4, Odad4, Hspb9, Stat5a, Naglu, Wnk4,
ENSMUSG00000085594, ENSMUSG00000086283, Nmt1, Hexim1, Kansl1, Cdc27, Myl4, Tlk2, Ftsj3, Psmc5, Icam2, Cep95, Ddx5, Gm11715, Gm11649, Helz, ENSMUSG00000059706, Gm11656, E030025P04Rik, ENSMUSG00000086733, Map2k6, Rpl38, Jpt1, Nup85, Caskin2,
Fbf1, Sphk1, Tepsin, Ndufaf8, ENSMUSG00000085636, Bahcc1, ENSMUSG00000053613, Wdcp, Mfsd2b, ENSMUSG00000112404, Wdr35, 9530020I12Rik, ENSMUSG00000097627, Gm35208, Lpin1, Pdia6, Iah1, Ywhaq, Gm4419, Sox11, Gm20208, Sntg2, Gm32443, Ankmy2, Gm15902
